GO term: atrial cardiac muscle cell differentiation
Species: Danio rerio
Database: Gene Ontology annotations
Description: The process in which a relatively unspecialized cell acquires specialized features of a cardiac muscle cell in the atrium. Cardiac muscle cells are striated muscle cells that are responsible for heart contraction. The atrium is the part of the heart that receives blood into the organ.
Identifier: GO:0055011
Synonyms: atrial cardiomyocyte differentiation; atrial heart muscle cell differentiation
Parent terms: is a cardiac muscle cell differentiation
Child terms with annotated genes: atrial cardiac muscle cell development (1)
Aspect: biological process
Evidence codes: IMP mutant phenotype

Genes annotated directly (2):
- isl1a (ISL LIM homeobox 1a): acts upstream of or within, IMP PMID:19395641
- nr2f1a (nuclear receptor subfamily 2, group F, member 1a): acts upstream of or within, IMP PMID:29157563

Shown not to apply (1):
- fgf8a (fibroblast growth factor 8a): acts upstream of or within, IMP PMID:19395641

Further genes annotated to more specific terms (1):
cyp26a1
